Gene set: PMC2810662-gb-2009-10-11-r121-S6.XLSX-Sheet1-NFATC2 NFATC2
Species: Homo sapiens
Database: Enrichr library Rummagene transcription factors
Study: PMC2810662
Set type: gene sets mined from supplementary tables of open-access papers
Resource: https://rummagene.com/

Genes (20):
BCL6, ELK1, FOS, ID1, IRF7, IRX3, JUN, KLF4, MAFB, NFATC2, NOTCH1, PPARG, PRDM1, RARA, RARG, RREB1, SNAI3, SREBF1, STAT1, STAT3
